GO term: positive regulation of reverse cholesterol transport
Species: Gallus gallus
Database: Gene Ontology annotations
Description: Any process that activates or increases the frequency, rate or extent of reverse cholesterol transport.
Identifier: GO:1903064
Synonyms: up regulation of reverse cholesterol transport; up-regulation of reverse cholesterol transport; upregulation of reverse cholesterol transport
Parent terms: is a positive regulation of cholesterol transport; is a regulation of reverse cholesterol transport
Regulates: positively regulates reverse cholesterol transport
Aspect: biological process
Evidence codes: IEA electronic annotation

Genes annotated directly (1):
- ABCA5 (ATP binding cassette subfamily A member 5): involved in, IEA
